# farnesyl diphosphate metabolic process (GO:0045338)

Organism: Homo sapiens
Source: miEAA, GO Annotations indirect mature

microRNAs (28):
hsa-miR-149-5p, hsa-miR-6808-5p, hsa-miR-4279, hsa-miR-1976, hsa-miR-4514, hsa-miR-4438, hsa-miR-940, hsa-miR-4742-5p, hsa-miR-760, hsa-miR-7849-3p, hsa-miR-26b-5p, hsa-miR-6715b-5p, hsa-miR-3692-3p, hsa-miR-4258, hsa-miR-6893-5p, hsa-miR-335-5p, hsa-miR-4269, hsa-miR-6778-3p, hsa-miR-155-5p, hsa-miR-4722-3p, hsa-miR-6727-3p, hsa-miR-4740-3p, hsa-miR-4692, hsa-miR-7151-3p, hsa-miR-2681-5p,
hsa-miR-140-3p, hsa-miR-6747-3p, hsa-miR-498-5p
